Organism: Homo sapiens
Source: Harmonizome dataset Kinase Library Serine Threonine Kinome Atlas
Set type: kinase
Association: substrate-kinase associations from high-thorughput phosphoproteomics data
Measurement: protein phosphorylation by PSPA

Genes (100):
- MAP3K2 (mitogen-activated protein kinase kinase kinase 2)
- TTN (titin)
- LMO7 (LIM domain 7)
- ZBTB44 (zinc finger and BTB domain containing 44)
- PPP1R10 (protein phosphatase 1 regulatory subunit 10)
- MAP7D3 (MAP7 domain containing 3)
- TTC39B (tetratricopeptide repeat domain 39B)
- RPTOR (regulatory associated protein of MTOR complex 1)
- IER2 (immediate early response 2)
- PRICKLE3 (prickle planar cell polarity protein 3)
- TOR4A (torsin family 4 member A)
- SCAF1 (SR-related CTD associated factor 1)
- PDE3B (phosphodiesterase 3B)
- PDE3A (phosphodiesterase 3A)
- SETD2 (SET domain containing 2, histone lysine methyltransferase)
- NUMA1 (nuclear mitotic apparatus protein 1)
- BIVM (basic, immunoglobulin-like variable motif containing)
- RASSF1 (Ras association domain family member 1)
- UBE2O (ubiquitin conjugating enzyme E2 O)
- KIF23 (kinesin family member 23)
- USP13 (ubiquitin specific peptidase 13)
- HEPH (hephaestin)
- KAT5 (lysine acetyltransferase 5)
- TRA2A (transformer 2 alpha homolog)
- WDR81 (WD repeat domain 81)
- SEPTIN1 (septin 1)
- ESR1 (estrogen receptor 1)
- CCDC120 (coiled-coil domain containing 120)
- CASKIN2 (CASK interacting protein 2)
- PBRM1 (polybromo 1)
- LTF (lactotransferrin)
- FRMD4B (FERM domain containing 4B)
- PRPF38B (pre-mRNA processing factor 38B)
- PELI1 (pellino E3 ubiquitin protein ligase 1)
- RPS6 (ribosomal protein S6)
- CTDSPL2 (CTD small phosphatase like 2)
- DMXL1 (Dmx like 1)
- CENPA (centromere protein A)
- DEPDC5 (DEP domain containing 5, GATOR1 subcomplex subunit)
- TRPS1 (transcriptional repressor GATA binding 1)
- MYO7B (myosin VIIB)
- MVD (mevalonate diphosphate decarboxylase)
- SOX9 (SRY-box transcription factor 9)
- KDM3B (lysine demethylase 3B)
- SRSF2 (serine and arginine rich splicing factor 2)
- PCLO (piccolo presynaptic cytomatrix protein)
- ATR (ATR checkpoint kinase)
- MLPH (melanophilin)
- GAS7 (growth arrest specific 7)
- SLC8B1 (solute carrier family 8 member B1)
- KCTD15 (potassium channel tetramerization domain containing 15)
- KCNN2 (potassium calcium-activated channel subfamily N member 2)
- LIMCH1 (LIM and calponin homology domains 1)
- ATRX (ATRX chromatin remodeler)
- GTF3C1 (general transcription factor IIIC subunit 1)
- POLR3C (RNA polymerase III subunit C)
- HBP1 (HMG-box transcription factor 1)
- TP53BP1 (tumor protein p53 binding protein 1)
- GRK7 (G protein-coupled receptor kinase 7)
- HSD17B11 (hydroxysteroid 17-beta dehydrogenase 11)
- VANGL1 (VANGL planar cell polarity protein 1)
- AEBP2 (AE binding protein 2)
- CHERP (calcium homeostasis endoplasmic reticulum protein)
- NFATC4 (nuclear factor of activated T cells 4)
- NCOA6 (nuclear receptor coactivator 6)
- FRYL (FRY like transcription coactivator)
- PYGO2 (pygopus family PHD finger 2)
- PPHLN1 (periphilin 1)
- ILDR1 (immunoglobulin like domain containing receptor 1)
- CDCA2 (cell division cycle associated 2)
- ZFP91 (ZFP91 zinc finger protein, atypical E3 ubiquitin ligase)
- CRACD (capping protein inhibiting regulator of actin dynamics)
- CHKB (choline kinase beta)
- NFATC2 (nuclear factor of activated T cells 2)
- RNF111 (ring finger protein 111)
- SECISBP2L (SECIS binding protein 2 like)
- CDC25A (cell division cycle 25A)
- MSANTD4 (Myb/SANT DNA binding domain containing 4 with coiled-coils)
- RBM8A (RNA binding motif protein 8A)
- PPP1R12A (protein phosphatase 1 regulatory subunit 12A)
- PPP1R12B (protein phosphatase 1 regulatory subunit 12B)
- PPP1R12C (protein phosphatase 1 regulatory subunit 12C)
- SETD1A (SET domain containing 1A, histone lysine methyltransferase)
- EI24 (EI24 autophagy associated transmembrane protein)
- RBM15B (RNA binding motif protein 15B)
- ZFC3H1 (zinc finger C3H1-type containing)
- CDC25B (cell division cycle 25B)
- NCAPH (non-SMC condensin I complex subunit H)
- KCNJ16 (potassium inwardly rectifying channel subfamily J member 16)
- MPIG6B (megakaryocyte and platelet inhibitory receptor G6b)
- ATOSB (atos homolog B)
- SRRM2 (serine/arginine repetitive matrix 2)
- RSBN1 (round spermatid basic protein 1)
- ARHGAP21 (Rho GTPase activating protein 21)
- MEPCE (methylphosphate capping enzyme)
- CLK3 (CDC like kinase 3)
- BAG6 (BAG cochaperone 6)
- ZNF212 (zinc finger protein 212)
- IRF2BP2 (interferon regulatory factor 2 binding protein 2)
- TWIST1 (twist family bHLH transcription factor 1)

Gene set: PAK1
p21 protein (Cdc42/Rac)-activated kinase 1. This gene encodes a family member of serine/threonine p21-activating kinases, known as PAK proteins. These proteins are critical effectors that link RhoGTPases to cytoskeleton reorganization and nuclear signaling, and they serve as targets for the small GTP binding proteins Cdc42 and Rac. This specific family member regulates cell motility and morphology. Alternatively spliced transcript variants encoding different isoforms have been found for this gene. [provided by RefSeq, Apr 2010] (NCBI Entrez Gene Database, 5058)
